# calcium ion import

Organism: Homo sapiens
Source: Harmonizome dataset GO Biological Process Annotations 2025
Set type: biological process
Association: gene-biological process associations from curated gene annotations
Measurement: association by literature curation

The directed movement of calcium ions into a cell or organelle. (Gene Ontology, GO_0070509)

Genes (35):
CACNA1A, NALF1, CALHM2, TRPV5, SLC24A5, MICU1, ATP2B4, ENTHD1, SLC24A4, CACNA1F, CACNA1S, CACNA1B, TRPV6, CACNA2D1, TRPM2, SLC8A3, SLC8A1, TRPV4, MCUR1, ATP2A1, CACNA1E, CACNB2, CACNA1C, TRPM1, TRPV3,
TRPV2, CACNA1D, NALF2, CACNA1H, SLC8A2, TRPV1, CACNA1G, CASR, TRPC4, SLC24A1

Link: http://amigo.geneontology.org/amigo/term/GO:0070509
